Aspergillus fumigatus Af293: curated Gene Ontology annotations (part 1 of 4)
Source: UniProt-GOA
Evidence codes: EXP inferred from experiment; IC inferred by curator; IDA direct assay; IEP expression pattern; IGC genomic context; IGI genetic interaction; IMP mutant phenotype; IPI physical interaction; ISA sequence alignment; ISM sequence model; ISO sequence orthology; ISS sequence or structural similarity; NAS non-traceable author statement; RCA reviewed computational analysis; TAS traceable author statement

(2E,6E)-farnesyl diphosphate synthase activity (molecular function, GO:0004337)
- spyE (Geranylgeranyl pyrophosphate synthase spyE): enables, ISS

1,3-beta-glucanosyltransferase activity (molecular function, GO:0042124)
- AFUA_8G02130 (1,3-beta-glucanosyltransferase): enables, ISA PMID:20543062
- gel1 (1,3-beta-glucanosyltransferase gel1): enables, IDA PMID:10809732; enables, IDA PMID:20543062
- AFUA_3G13200 (1,3-beta-glucanosyltransferase): enables, ISA PMID:20543062
- AFUA_6G12410 (1,3-beta-glucanosyltransferase): enables, ISA PMID:20543062
- gel2 (1,3-beta-glucanosyltransferase gel2): enables, IDA PMID:15916615

2-(3-amino-3-carboxypropyl)histidine synthase activity (molecular function, GO:0090560)
- dph2 (2-(3-amino-3-carboxypropyl)histidine synthase subunit 2): contributes to, ISS
- dph1 (2-(3-amino-3-carboxypropyl)histidine synthase subunit 1): enables, ISS; contributes to, ISS

3'-5' DNA helicase activity (molecular function, GO:0043138)
- mph1 (ATP-dependent DNA helicase mph1): enables, ISS

3-dehydrosphinganine reductase activity (molecular function, GO:0047560)
- ksrA (3-ketodihydrosphingosine reductase ksrA): enables, IDA PMID:16431155; enables, ISA PMID:16431155

4 iron, 4 sulfur cluster binding (molecular function, GO:0051539)
- dph2: enables, ISS
- dph1: enables, ISS

4-hydroxyphenylpyruvate dioxygenase activity (molecular function, GO:0003868)
- hppD (4-hydroxyphenylpyruvate dioxygenase): enables, EXP PMID:22046314

5'-3' DNA helicase activity (molecular function, GO:0043139)
- chl1 (ATP-dependent DNA helicase chl1): enables, ISS

ABC-type azole transporter activity (molecular function, GO:0140394)
- abcA (ABC multidrug transporter A-2): enables, EXP PMID:24123268
- abcF (ABC multidrug transporter F): enables, EXP PMID:32209680
- atrI (ABC multidrug transporter atrI): enables, EXP PMID:26933209
- abcC (ABC multidrug transporter C): enables, EXP PMID:32209680; enables, EXP PMID:24123268

ABC-type manganese transporter activity (molecular function, GO:0015410)
- pmrA (Calcium-transporting ATPase pmrA): enables, ISO PMID:20097742

ATP binding (molecular function, GO:0005524)
- cdc123 (Translation initiation factor eIF2 assembly protein): enables, ISS
- AFUA_7G02200 (Meiotic recombination protein (Dmc1)): enables, ISS

ATP hydrolysis activity (molecular function, GO:0016887)
- ino80 (Chromatin-remodeling ATPase INO80): enables, ISS
- chl1: enables, ISS
- spb4 (ATP-dependent rRNA helicase spb4): enables, ISS
- AFUA_3G08000 (Peroxisomal ATPase PEX6): enables, ISO PMID:16978390
- rrp3 (ATP-dependent rRNA helicase rrp3): enables, ISS
- swr1 (Chromatin remodeling protein swr1): enables, ISS
- AFUA_2G10150 (Peroxisomal ATPase PEX1): enables, ISO PMID:16978390
- rad5 (DNA-dependent ATPase/E3 ubiquitin-protein ligase rad5): enables, ISS
- mph1: enables, ISS

ATP-dependent H2AZ histone chaperone activity (molecular function, GO:0140849)
- swr1: enables, ISS

ATP-dependent activity, acting on DNA (molecular function, GO:0008094)
- rad5: enables, ISS

C-22 sterol desaturase (NADPH) activity (molecular function, GO:0000249)
- erg5 (C-22 sterol desaturase erg5): enables, ISS

C-8 sterol isomerase activity (molecular function, GO:0000247)
- erg2 (C-8 sterol isomerase erg2): enables, ISS

DNA ligase (ATP) activity (molecular function, GO:0003910)
- lig4 (DNA ligase 4): enables, ISS

DNA polymerase activity (molecular function, GO:0034061)
- pol2 (DNA polymerase epsilon catalytic subunit A): enables, ISS

DNA strand exchange activity (molecular function, GO:0000150)
- AFUA_7G02200: enables, ISS

GDP-mannose transmembrane transporter activity (molecular function, GO:0005458)
- gmt1 (GDP-mannose transporter): enables, IMP PMID:23139423

GMP synthase (glutamine-hydrolyzing) activity (molecular function, GO:0003922)
- gua1 (GMP synthase [glutamine-hydrolyzing]): enables, IDA PMID:35102890

GTPase activity (molecular function, GO:0003924)
- AFUA_1G10640 (GPN-loop GTPase 3): enables, ISS
- rhbA (Small monomeric GTPase RhbA): enables, ISS
- rasB (Ras-like protein B): enables, ISS

IgE binding (molecular function, GO:0019863)
- alp2 (Alkaline protease 2): enables, IDA PMID:11251631
- mitF (Ribonuclease mitogillin): enables, IDA PMID:19032234
- crh5 (Crh-like protein 5): enables, IDA PMID:11422136
- aspf3 (Peroxiredoxin Asp f3): enables, IDA PMID:9412580; enables, IDA PMID:19032234
- AFUA_5G11320 (Thioredoxin): enables, IDA PMID:19032234
- AFUA_2G03830 (Allergen Asp f 4): enables, IDA PMID:15013973; enables, IDA PMID:16543550; enables, IDA PMID:19032234
- alp1 (Alkaline protease 1): enables, IDA PMID:10677362
- sodB (Superoxide dismutase [Mn], mitochondrial): enables, IDA PMID:19032234
- enoA (Enolase): enables, IDA PMID:11979043

L-histidine N(alpha)-methyltransferase activity (molecular function, GO:0052706)
- egtA (Ergothioneine biosynthesis protein A): enables, ISS

N,N-dimethylaniline monooxygenase activity (molecular function, GO:0004499)
- sidA (L-ornithine N(5)-monooxygenase): enables, IDA PMID:21774554

NAD binding (molecular function, GO:0051287)
- AFUA_4G14450 (Mannitol 2-dehydrogenase): enables, IDA PMID:18983992
- mpdA (Mannitol-1-phosphate 5-dehydrogenase): enables, IDA PMID:18983992; enables, IDA PMID:18452897

NADH dehydrogenase activity (molecular function, GO:0003954)
- cbr1 (NADH-cytochrome b5 reductase 1): enables, ISS

NADP binding (molecular function, GO:0050661)
- AFUA_4G14450: enables, IDA PMID:18983992

NADP+ binding (molecular function, GO:0070401)
- sidA: enables, IDA PMID:20650894; enables, IDA PMID:22928747

NADP+ nucleosidase activity (molecular function, GO:0050135)
- nadA (Conidial surface nicotinamide adenine dinucleotide glycohydrolase nadA): enables, EXP PMID:33712585

NADPH binding (molecular function, GO:0070402)
- ksrA: enables, ISS

NADPH-hemoprotein reductase activity (molecular function, GO:0003958)
- cprA (NADPH--cytochrome P450 reductase): enables, EXP PMID:8912168

O-methyltransferase activity (molecular function, GO:0008171)
- ftmD (6-hydroxytryprostatin B O-methyltransferase ftmD): enables, IDA PMID:23649274

P-type calcium transporter activity (molecular function, GO:0005388)
- pmrA: enables, ISO PMID:20097742

RNA NAD+-cap (NAD+-forming) hydrolase activity (molecular function, GO:0110152)
- rai1 (Decapping nuclease RAI1): enables, ISS

RNA binding (molecular function, GO:0003723)
- set1 (Histone-lysine N-methyltransferase, H3 lysine-4 specific): enables, ISS

RNA endonuclease activity (molecular function, GO:0004521)
- ireA (Serine/threonine-protein kinase/endoribonuclease ireA): enables, IMP PMID:22028661

RNA nuclease activity (molecular function, GO:0004540)
- mitF: enables, IDA PMID:9350029

U6 snRNA binding (molecular function, GO:0017070)
- cwc2 (Pre-mRNA-splicing factor cwc2): enables, ISS

UDP-N-acetylglucosamine 4-epimerase activity (molecular function, GO:0003974)
- AFUA_3G07910 (NAD-dependent epimerase/dehydratase domain-containing protein): enables, IDA PMID:24257745

UDP-glucose 4-epimerase activity (molecular function, GO:0003978)
- AFUA_3G07910: enables, IDA PMID:24257745
- AFUA_5G10780 (UDP-glucose 4-epimerase): enables, IMP PMID:24257745

acetyl-CoA C-acetyltransferase activity (molecular function, GO:0003985)
- erg10A (Acetyl-CoA acetyltransferase erg10A, mitochondrial): enables, EXP PMID:32005728

aconitate hydratase activity (molecular function, GO:0003994)
- acoA (Aconitate hydratase, mitochondrial): enables, IDA PMID:23106124

acyltransferase activity, transferring groups other than amino-acyl groups (molecular function, GO:0016747)
- AFUA_2G05040 (Glycerol:H+ symporter (Gup1)): enables, IGI with SGD:S000003052 PMID:16597698
- easN (Fumigaclavine B O-acetyltransferase easN): enables, IDA PMID:19672909

alpha-L-arabinofuranosidase activity (molecular function, GO:0046556)
- abfB (Probable alpha-L-arabinofuranosidase B): enables, ISS

alpha-glucuronidase activity (molecular function, GO:0046559)
- aguA (Probable alpha-glucuronidase A): enables, IDA PMID:23719223

alpha-mannosidase activity (molecular function, GO:0004559)
- AFUA_3G08200 (Alpha-mannosidase): enables, ISO PMID:19240271

alternative oxidase activity (molecular function, GO:0009916)
- AFUA_2G05060 (Alternative oxidase): enables, IDA PMID:17425662

aminopeptidase activity (molecular function, GO:0004177)
- AFUA_2G07520 (Leucine aminopeptidase 2): enables, ISS

arabinogalactan endo-1,4-beta-galactosidase activity (molecular function, GO:0031218)
- galA (Probable arabinogalactan endo-beta-1,4-galactanase A): enables, ISS

aspartate-semialdehyde dehydrogenase (NADP+) activity (molecular function, GO:0004073)
- hom2 (Aspartate-semialdehyde dehydrogenase): enables, IDA PMID:28045392; enables, EXP PMID:29608391

aspartic-type endopeptidase activity (molecular function, GO:0004190)
- ctsD (Aspartic-type endopeptidase ctsD): enables, IDA PMID:17275325

beta-galactosidase activity (molecular function, GO:0004565)
- bglM (Probable beta-glucosidase M): enables, IDA PMID:18020405

betaine-aldehyde dehydrogenase (NAD+) activity (molecular function, GO:0008802)
- AFUA_8G04080 (aldehyde dehydrogenase (NAD(+))): enables, IDA PMID:23563483

cAMP-dependent protein kinase activity (molecular function, GO:0004691)
- AFUA_2G12200 (cAMP-dependent protein kinase): enables, IDA PMID:18539819; enables, IDA PMID:15322014

carbamoyl-phosphate synthase (glutamine-hydrolyzing) activity (molecular function, GO:0004088)
- cpa1 (Carbamoyl phosphate synthase arginine-specific small chain): enables, ISS

carbohydrate binding (molecular function, GO:0030246)
- sun1 (Secreted beta-glucosidase sun1): enables, IDA PMID:23508952

carbon-sulfur lyase activity (molecular function, GO:0016846)
- gliI (Probable aminotransferase gliI): enables, IMP PMID:22936680

catalase activity (molecular function, GO:0004096)
- catB (Catalase B): enables, IDA PMID:10076909; enables, IDA PMID:9150225; enables, IMP PMID:9150225
- katG (Catalase-peroxidase): enables, IDA PMID:12761140

cellulase activity (molecular function, GO:0008810)
- AFUA_6G11600 (cellulase): enables, IDA PMID:21708265
- AFUA_6G03280 (Swollenin): enables, IDA PMID:20173066
- AFUA_2G09520 (cellulase): enables, IDA PMID:21708265

cellulose binding (molecular function, GO:0030248)
- AFUA_6G03280: enables, IDA PMID:20173066

ceramide binding (molecular function, GO:0097001)
- svf1 (Ceramide-binding protein svf1): enables, ISS

chitin binding (molecular function, GO:0008061)
- AFUA_6G03280: enables, IDA PMID:20173066

chitinase activity (molecular function, GO:0004568)
- AFUA_3G07110 (chitinase): enables, IMP PMID:21184840
- chiA1 (Endochitinase A1): enables, IMP PMID:21184840
- AFUA_7G05140 (chitinase): enables, IMP PMID:21184840
- AFUA_5G03530 (chitinase): enables, IMP PMID:21184840
- chiB1 (Endochitinase B1): enables, IDA PMID:16844689; enables, IDA PMID:14523125
- AFUA_8G00700 (GH18 domain-containing protein): enables, IMP PMID:21184840

choline:oxygen 1-oxidoreductase activity (molecular function, GO:0033713)
- AFUA_8G04090 (Glucose-methanol-choline oxidoreductase N-terminal domain-containing protein): enables, IDA PMID:23563483

cutinase activity (molecular function, GO:0050525)
- AFUA_2G09380 (Probable cutinase 1): enables, ISS
- AFUA_4G03210 (Probable cutinase 3): enables, ISS
- AFUA_4G14120 (Probable cutinase 2): enables, ISS

cysteine-type deubiquitinase activity (molecular function, GO:0004843)
- creB (Probable ubiquitin carboxyl-terminal hydrolase creB): enables, ISS

cytochrome-b5 reductase activity, acting on NAD(P)H (molecular function, GO:0004128)
- cbr1: enables, ISS

cytochrome-b5 reductase activity, acting on NADH (molecular function, GO:0090524)
- cbr1: enables, ISS

cytochrome-c peroxidase activity (molecular function, GO:0004130)
- ccp1 (Cytochrome c peroxidase, mitochondrial): enables, ISS

dihydroxy-acid dehydratase activity (molecular function, GO:0004160)
- ilvC (Dihydroxy-acid dehydratase ilvC, mitochondrial): enables, IDA PMID:23028460; enables, IMP PMID:23028460; enables, ISS

dimethylallyltranstransferase activity (molecular function, GO:0004161)
- spyE: enables, ISS
- etpPT (7-dimethylallyltryptophan synthase): enables, IDA PMID:19727673
- easL (Fumigaclavine A dimethylallyltransferase easL): enables, IDA PMID:16397874

dioxygenase activity (molecular function, GO:0051213)
- ppoA (Psi-producing oxygenase A): enables, IDA PMID:21130068
- ftmF (Verruculogen synthase ftmF): enables, IDA PMID:19763315

dol-P-Man:Man(5)GlcNAc(2)-PP-Dol alpha-1,3-mannosyltransferase activity (molecular function, GO:0052925)
- alg3 (Dol-P-Man:Man(5)GlcNAc(2)-PP-Dol alpha-1,3-mannosyltransferase): enables, ISS

dolichyl pyrophosphate Glc2Man9GlcNAc2 alpha-1,2-glucosyltransferase activity (molecular function, GO:0106073)
- alg10 (Dol-P-Glc:Glc(2)Man(9)GlcNAc(2)-PP-Dol alpha-1,2-glucosyltransferase): enables, ISS

dolichyl-phosphate-mannose-protein mannosyltransferase activity (molecular function, GO:0004169)
- AFUA_3G06450 (Dolichyl-phosphate-mannose--protein mannosyltransferase): enables, ISO PMID:17905922; enables, IMP PMID:17905922
- pmt4 (Dolichyl-phosphate-mannose--protein mannosyltransferase 4): enables, IMP PMID:20398215

double-stranded DNA binding (molecular function, GO:0003690)
- AFUA_7G02200: enables, ISS

endo-1,3(4)-beta-glucanase activity (molecular function, GO:0052861)
- AFUA_2G14360 (Probable endo-1,3(4)-beta-glucanase AFUA_2G14360): enables, IDA PMID:20619350

endo-1,4-beta-xylanase activity (molecular function, GO:0031176)
- xlnB (Probable endo-1,4-beta-xylanase B): enables, ISS
- xlnC (Endo-1,4-beta-xylanase C): enables, ISS
- xlnA (Endo-1,4-beta-xylanase xynf11a): enables, IDA PMID:19577187

endochitinase activity (molecular function, GO:0008843)
- crh5: enables, EXP PMID:30971696

endopeptidase activity (molecular function, GO:0004175)
- AFUA_3G02970 (Aspergillopepsin): enables, IMP PMID:21349972
- pepA (Aspergillopepsin-1): enables, IDA PMID:20486678

enzyme inhibitor activity (molecular function, GO:0004857)
- AFUA_3G14940 (Elastase inhibitor AFUEI): enables, IDA PMID:21543256

epoxide hydrolase activity (molecular function, GO:0004301)
- AFUA_2G07520: enables, ISS

eukaryotic translation initiation factor 2alpha kinase activity (molecular function, GO:0004694)
- AFUA_5G06750 (non-specific serine/threonine protein kinase): enables, ISA PMID:18249572

exo-alpha-sialidase activity (molecular function, GO:0004308)
- AFUA_4G13800 (Exo-alpha-sialidase): enables, IDA PMID:20652740; enables, EXP PMID:21247893

ferric-chelate reductase activity (molecular function, GO:0000293)
- freB (Ferric/cupric reductase transmembrane component B): enables, IMP PMID:21840411

ferrous iron binding (molecular function, GO:0008198)
- dph3 (Diphthamide biosynthesis protein 3): enables, ISS

feruloyl esterase activity (molecular function, GO:0030600)
- faeB-1 (Probable feruloyl esterase B-1): enables, ISS
- faeB-2 (Probable feruloyl esterase B-2): enables, ISS

fibrinogen binding (molecular function, GO:0070051)
- AFUA_5G10490 (Amidase domain-containing protein): enables, IDA PMID:21870122
- plyA (Probable pectate lyase A): enables, IDA PMID:21870122
- alp1: enables, IDA PMID:21870122
- AFUA_5G02100 (Uncharacterized protein): enables, IDA PMID:21870122
- AFUA_6G00180 (Uncharacterized protein): enables, IDA PMID:21870122

flavin adenine dinucleotide binding (molecular function, GO:0050660)
- gliT (Thioredoxin reductase gliT): enables, IDA PMID:20593880

fructokinase activity (molecular function, GO:0008865)
- AFUA_2G05910 (Phosphotransferase): enables, IMP PMID:20453072
- hxkA (Hexokinase-1): enables, ISS

fructosyl-amino acid oxidase activity (molecular function, GO:0051700)
- AFUA_6G10040 (Fructosyl amine-oxygen oxidoreductase): enables, IDA PMID:9139700
- AFUA_2G02030 (Fructosyl amine-oxygen oxidoreductase I): enables, IDA PMID:10684633

geranylgeranyl diphosphate synthase activity (molecular function, GO:0004311)
- spyE: enables, ISS

glucan endo-1,6-beta-glucosidase activity (molecular function, GO:0046557)
- neg1 (Endo-1,6-beta-D-glucanase neg1): enables, IDA PMID:19039584

glucan exo-1,3-beta-glucosidase activity (molecular function, GO:0004338)
- exgD (Probable glucan 1,3-beta-glucosidase D): enables, ISS
- exgA (Probable glucan 1,3-beta-glucosidase A): enables, ISS

glucanosyltransferase activity (molecular function, GO:0042123)
- gel1: enables, IDA PMID:23650256
- AFUA_1G11460 (glucan 1,3-beta-glucosidase): enables, IDA PMID:9846753
- gel2: enables, IDA PMID:23650256

glucokinase activity (molecular function, GO:0004340)
- AFUA_2G05910: enables, IDA PMID:20453072; enables, IMP PMID:20453072
- hxkA: enables, ISS
- AFUA_6G02230 (Phosphotransferase): enables, IDA PMID:20453072; enables, IMP PMID:20453072

glucosamine 6-phosphate N-acetyltransferase activity (molecular function, GO:0004343)
- AFUA_6G02460 (Glucosamine 6-phosphate N-acetyltransferase): enables, IDA PMID:18601654

glucosaminyl-phosphatidylinositol O-acyltransferase activity (molecular function, GO:0032216)
- gwt1 (GPI-anchored wall transfer protein 1): enables, IMP PMID:22143530

glucosylceramidase activity (molecular function, GO:0004348)
- AFUA_3G08820 (Glycosyl hydrolase): enables, IDA PMID:22072709

glutaminase activity (molecular function, GO:0004359)
- cpa1: enables, ISS

glutathione binding (molecular function, GO:0043295)
- sconC (E3 ubiquitin ligase complex SCF subunit sconC): enables, IDA PMID:16455047
- AFUA_1G03970 (Eukaryotic translation initiation factor 5B): enables, IDA PMID:16455047
- gpi10 (GPI mannosyltransferase 3): enables, IDA PMID:16455047
- AFUA_1G17120 (Translation elongation factor eEF-1B gamma subunit): enables, IDA PMID:16455047

glutathione peroxidase activity (molecular function, GO:0004602)
- tpcF (Glutathione S-transferase-like protein tpcF): enables, IDA PMID:15749051
- AFUA_3G10830 (Glutathione S-transferase GstA): enables, IDA PMID:15749051
- AFUA_7G05500 (glutathione transferase): enables, IDA PMID:15749051

glutathione transferase activity (molecular function, GO:0004364)
- tpcF: enables, IDA PMID:15749051
- gliG (Glutathione S-transferase gliG): enables, IDA PMID:21513890; enables, IMP PMID:21749092
- AFUA_3G10830: enables, IDA PMID:15749051
- AFUA_7G05500: enables, IDA PMID:15749051

glycine hydroxymethyltransferase activity (molecular function, GO:0004372)
- shmB (Serine hydroxymethyltransferase, cytosolic): enables, ISS

glycosyltransferase activity (molecular function, GO:0016757)
- eglC (Probable glucan endo-1,3-beta-glucosidase eglC): enables, IDA PMID:19948732
- chiB1: enables, IDA PMID:18975073

guanyl-nucleotide exchange factor activity (molecular function, GO:0005085)
- ricA (Synembryn): enables, ISA PMID:23002107

hercynylcysteine sulfoxide lyase activity (ergothioneine-forming) (molecular function, GO:1990411)
- egt2A (Hercynylcysteine sulfoxide lyase): enables, ISS

hercynylcysteine sulfoxide synthase activity (molecular function, GO:0061686)
- egtA: enables, ISS

hexokinase activity (molecular function, GO:0004396)
- hxkA: enables, ISS

histone H3K4 trimethyltransferase activity (molecular function, GO:0140999)
- set1: enables, ISS

histone acetyltransferase activity (molecular function, GO:0004402)
- esa1 (Histone acetyltransferase esa1): enables, ISS

holo-[acyl-carrier-protein] synthase activity (molecular function, GO:0008897)
- pptA (4'-phosphopantetheinyl transferase A): enables, IDA PMID:28720735; enables, IDA PMID:15719355; enables, IDA PMID:21195204
- pptB (4'-phosphopantetheinyl transferase B, mitochondrial): enables, IDA PMID:21195204

homocitrate synthase activity (molecular function, GO:0004410)
- AFUA_4G10460 (homocitrate synthase): enables, IDA PMID:20363898

homogentisate 1,2-dioxygenase activity (molecular function, GO:0004411)
- hmgA (Homogentisate 1,2-dioxygenase hmgA): enables, IDA PMID:19028908; enables, IMP PMID:19028908; enables, EXP PMID:19715768

hydrolase activity, acting on ester bonds (molecular function, GO:0016788)
- estB (Siderophore triacetylfusarinine C esterase): enables, IMP PMID:17586718

hydrolase activity, acting on glycosyl bonds (molecular function, GO:0016798)
- eglC: enables, IDA PMID:19948732

hydroquinone:oxygen oxidoreductase activity (molecular function, GO:0052716)
- abr2 (Laccase abr2): enables, IMP PMID:16988817

hydroxymethylglutaryl-CoA synthase activity (molecular function, GO:0004421)
- erg13B (Hydroxymethylglutaryl-CoA synthase erg13B): enables, ISS
- erg13A (Hydroxymethylglutaryl-CoA synthase erg13A): enables, ISS

identical protein binding (molecular function, GO:0042802)
- get3 (ATPase get3): enables, IPI with UniProtKB:Q4WY07 PMID:19706470
- get5 (Golgi to ER traffic protein 5): enables, IPI with UniProtKB:Q4WE50 PMID:20554915

inositol hexakisphosphate 3-phosphatase activity (molecular function, GO:0016158)
- phyA (Phytase A): enables, EXP PMID:9925555

inositol phosphoceramide synthase activity (molecular function, GO:0045140)
- AFUA_3G09960 (Phosphatidic acid phosphatase type 2/haloperoxidase domain-containing protein): enables, ISS PMID:10102364

iron chaperone activity (molecular function, GO:0034986)
- dph3: enables, ISS

iron ion binding (molecular function, GO:0005506)
- sidA: enables, IDA PMID:16113265

iron-sulfur cluster binding (molecular function, GO:0051536)
- nar1 (Cytosolic Fe-S cluster assembly factor nar1): enables, ISS

isocitrate lyase activity (molecular function, GO:0004451)
- icl1 (Isocitrate lyase): enables, IDA PMID:17178786; enables, ISS

lanosterol synthase activity (molecular function, GO:0000250)
- erg7A (Lanosterol synthase erg7A): enables, ISS
- helA (Protostadienol synthase helA): enables, IMP PMID:19951700
- erg7B (Lanosterol synthase erg7B): enables, ISS

lipase activity (molecular function, GO:0016298)
- AFUA_8G01050 (Alpha/beta hydrolase fold-3 domain-containing protein): enables, IDA PMID:21744116

low-density lipoprotein particle binding (molecular function, GO:0030169)
- AFUA_3G00590 (Asp-hemolysin): enables, IDA PMID:10375182; enables, IDA PMID:8913518; enables, IDA PMID:11824538

mRNA dihydrouridine synthase activity (molecular function, GO:0106414)
- dus3 (tRNA-dihydrouridine(47) synthase [NAD(P)(+)]): enables, ISS

magnesium ion binding (molecular function, GO:0000287)
- cdc123: enables, ISS

magnesium ion transmembrane transporter activity (molecular function, GO:0015095)
- mrs2 (Mitochondrial inner membrane magnesium transporter mrs2): enables, ISS

manganese ion binding (molecular function, GO:0030145)
- sodB: enables, IDA PMID:11801664

mannitol 2-dehydrogenase activity (molecular function, GO:0050086)
- AFUA_4G14450: enables, IDA PMID:18983992

mannitol-1-phosphate 5-dehydrogenase activity (molecular function, GO:0008926)
- mpdA: enables, IDA PMID:18452897; enables, IDA PMID:18983992

mannose-1-phosphate guanylyltransferase (GTP) activity (molecular function, GO:0004475)
- mpg1 (Mannose-1-phosphate guanyltransferase): enables, IDA PMID:18757806

mannose-6-phosphate isomerase activity (molecular function, GO:0004476)
- pmi1 (Mannose-6-phosphate isomerase): enables, IDA PMID:19574302

mannosyl-oligosaccharide 1,2-alpha-mannosidase activity (molecular function, GO:0004571)
- mns1B (Probable mannosyl-oligosaccharide alpha-1,2-mannosidase 1B): enables, ISS

mannosyltransferase activity (molecular function, GO:0000030)
- AFUA_6G04680 (MIPC synthase subunit (SurA)): enables, IMP PMID:19822220

membrane protein dislocase activity (molecular function, GO:0140567)
- spfA (Endoplasmic reticulum transmembrane helix translocase spfA): enables, ISS

metallocarboxypeptidase activity (molecular function, GO:0004181)
- ecm14 (Inactive metallocarboxypeptidase ecm14): NOT enables, ISS

metallopeptidase activity (molecular function, GO:0008237)
- ADM-B (Disintegrin and metalloproteinase domain-containing protein B): enables, IDA PMID:15936900

methylisocitrate lyase activity (molecular function, GO:0046421)
- icl1: enables, ISS

methyltransferase activity (molecular function, GO:0008168)
- easF (4-dimethylallyltryptophan N-methyltransferase easF): enables, ISS

microtubule binding (molecular function, GO:0008017)
- ndc80 (Probable kinetochore protein ndc80): enables, ISS
- nuf2 (Probable kinetochore protein nuf2): enables, ISS

molybdopterin synthase activity (molecular function, GO:0030366)
- cnxH (Molybdopterin synthase catalytic subunit): contributes to, ISS

monooxygenase activity (molecular function, GO:0004497)
- psoF (Dual-functional monooxygenase/methyltransferase psoF): enables, IDA PMID:23767684
- sidA: enables, IDA PMID:22465572

nitrate transmembrane transporter activity (molecular function, GO:0015112)
- AFUA_1G12850 (Nitrate/nitrite transporter): enables, ISS PMID:9508795

obsolete questin monooxygenase (NADPH) activity (molecular function, GO:0050246)
- tpcI (Questin hydroquinone dioxygenase tpcI): enables, ISS

oligopeptide transmembrane transporter activity (molecular function, GO:0035673)
- AFUA_2G15240 (Small oligopeptide transporter, OPT family): enables, IMP PMID:22023286
- AFUA_6G03140 (Oligopeptide transporter): enables, IMP PMID:22023286
- AFUA_7G00910 (Peptide transporter MTD1): enables, IMP PMID:22023286

ornithine N5-monooxygenase activity (molecular function, GO:0031172)
- sidA: enables, EXP PMID:20614882; enables, EXP PMID:20650894

oxidoreductase activity (molecular function, GO:0016491)
- easD (Chanoclavine-I dehydrogenase easD): enables, IDA PMID:20039019

oxidoreductase activity, acting on the CH-NH group of donors, NAD or NADP as acceptor (molecular function, GO:0016646)
- easG (Festuclavine dehydrogenase easG): enables, TAS PMID:20526482
- easA (Chanoclavine-I aldehyde reductase easA): enables, TAS PMID:20526482

oxidoreductase activity, acting on the CH-OH group of donors, NAD or NADP as acceptor (molecular function, GO:0016616)
- easD: enables, ISS

palmitoyl-(protein) hydrolase activity (molecular function, GO:0008474)
- AFUA_6G02780 (Acyl-protein thioesterase 1): enables, ISS

pectate lyase activity (molecular function, GO:0030570)
- plyA: enables, ISS

pectin lyase activity (molecular function, GO:0047490)
- pelB (Probable pectin lyase B): enables, ISS
- pelA (Probable pectin lyase A): enables, ISS

peptidase activity (molecular function, GO:0008233)
- CdpNPT (Cyclic dipeptide prenyltransferase): enables, IDA PMID:18635009
- AFUA_2G09030 (Dipeptidyl-peptidase 5): enables, IDA PMID:9045640
- dpp4 (Probable dipeptidyl peptidase 4): enables, IDA PMID:9234752
- alp1: enables, IMP PMID:20498262; enables, IDA PMID:20498262
- etpPT: enables, IDA PMID:18635009
- easL: enables, IDA PMID:18635009

peptide 2-hydroxyisobutyryltransferase activity (molecular function, GO:0106226)
- esa1: enables, ISS

peptide crotonyltransferase activity (molecular function, GO:0140064)
- esa1: enables, ISS

peptidoglycan stem peptide endopeptidase activity (molecular function, GO:0061786)
- cwhA (Peptidoglycan endopeptidase cwhA): enables, IDA PMID:40615579

peptidyl-prolyl cis-trans isomerase activity (molecular function, GO:0003755)
- fpr4 (FK506-binding protein 4): enables, ISS

peroxidase activity (molecular function, GO:0004601)
- katG: enables, IDA PMID:12761140

peroxisome signal sequence receptor activity (molecular function, GO:0000268)
- AFUA_1G15400 (Peroxin-7): enables, ISO PMID:16978390
- AFUA_8G05240 (Peroxisomal targeting signal receptor): enables, ISO PMID:16978390
- AFUA_3G10940 (Peroxisomal membrane protein receptor Pex19): enables, ISO PMID:16978390

phosphoacetylglucosamine mutase activity (molecular function, GO:0004610)
- AFUA_1G06210 (Phosphoacetylglucosamine mutase): enables, IDA PMID:23844980; enables, IMP PMID:23844980

phosphoglucomutase activity (molecular function, GO:0004614)
- pgmA (Phosphoglucomutase): enables, ISS

phospholipid scramblase activity (molecular function, GO:0017128)
- AFUA_4G02970 (Plasma membrane channel protein (Aqy1)): enables, IDA PMID:23996062

polygalacturonase activity (molecular function, GO:0004650)
- pgaX (Probable exopolygalacturonase X): enables, ISS
- xghA (Probable endo-xylogalacturonan hydrolase A): enables, IDA PMID:16844780
- pgaA (Probable endopolygalacturonase A): enables, ISS
- pgxC (Probable exopolygalacturonase C): enables, ISS
- pgxB (Probable exopolygalacturonase B): enables, ISS
- pgaB (Probable endopolygalacturonase B): enables, ISS
- AFUA_1G17220 (Probable endopolygalacturonase AFUA_1G17220): enables, ISS
